MYCBP messenger RNA (MYCBP mRNA)
Therapeutic Target Database, clinical trial target

Gene: MYCBP
Synonyms: c-Myc-binding protein (mRNA); Associate of Myc 1 (mRNA); AMY1 (mRNA); AMY-1 (mRNA)
Class: mRNA target
Function: Stimulates the activation of E box-dependent transcription by MYC. May control the transcriptional activity of MYC.

Drugs by highest clinical status
Phase 1/2: DCR-MYC
